Organism: Homo sapiens
Source: TargetScanHuman 8.0
Method: default predictions from seed matches in 3' UTRs; a lower score predicts stronger repression

Cumulative weighted context++ score -0.4 or lower (42):
- KCNK17 (potassium two pore domain channel subfamily K member 17)
- REEP5 (receptor accessory protein 5)
- RNF7 (ring finger protein 7)
- SLC10A4 (solute carrier family 10 member 4)
- CCDC179 (coiled-coil domain containing 179)
- SPPL3 (signal peptide peptidase like 3)
- CDK6 (cyclin dependent kinase 6)
- CBL (Cbl proto-oncogene)
- STAG2 (STAG2 cohesin complex component)
- FBXL20 (F-box and leucine rich repeat protein 20)
- VANGL2 (VANGL planar cell polarity protein 2)
- CASD1 (CAS1 domain sialic acid O acetyltransferase 1)
- DGKG (diacylglycerol kinase gamma)
- SGIP1 (SH3GL interacting endocytic adaptor 1)
- TTC1 (tetratricopeptide repeat domain 1)
- TADA3 (transcriptional adaptor 3)
- MOCS2 (molybdenum cofactor synthesis 2)
- ACER2 (alkaline ceramidase 2)
- FAIM (Fas apoptotic inhibitory molecule)
- LHFPL2 (LHFPL tetraspan subfamily member 2)
- GOPC (golgi associated PDZ and coiled-coil motif containing)
- FBXO33 (F-box protein 33)
- ZBTB35 (zinc finger and BTB domain containing 35)
- RP11-650K20.3
- KDM5A (lysine demethylase 5A)
- HPCAL1 (hippocalcin like 1)
- VGLL2 (vestigial like family member 2)
- RBFOX2 (RNA binding fox-1 homolog 2)
- UBAP2L (ubiquitin associated protein 2 like)
- FGF9 (fibroblast growth factor 9)
- KCTD6 (potassium channel tetramerization domain containing 6)
- ZNF146 (zinc finger protein 146)
- CCDC85C (coiled-coil domain containing 85C)
- ABHD2 (abhydrolase domain containing 2, acylglycerol lipase)
- MARCKS (myristoylated alanine rich protein kinase C substrate)
- MEMO1 (mediator of cell motility 1)
- SMIM13 (small integral membrane protein 13)
- MKRN2OS (MKRN2 opposite strand)
- SOBP (sine oculis binding protein homolog)
- MYB (MYB proto-oncogene, transcription factor)
- MRFAP1 (Morf4 family associated protein 1)
- BCL2 (BCL2 apoptosis regulator)

Score from -0.4 to -0.2 (150):
- MAFG (MAF bZIP transcription factor G)
- RP11-160N1.10
- PARP2 (poly(ADP-ribose) polymerase 2)
- AHRR (aryl hydrocarbon receptor repressor)
- LINC02898 (long independently transcribed non-coding RNA 2898)
- SDC4 (syndecan 4)
- RASGEF1B (RasGEF domain family member 1B)
- IQCJ-SCHIP1 (IQCJ-SCHIP1 readthrough)
- CD274 (CD274 molecule)
- SPRY4 (sprouty RTK signaling antagonist 4)
- UBXN10 (UBX domain protein 10)
- RTL3 (retrotransposon Gag like 3)
- ATL2 (atlastin GTPase 2)
- NFYA (nuclear transcription factor Y subunit alpha)
- NKRF (NFKB repressing factor)
- MVB12B (multivesicular body subunit 12B)
- TAF1D (TATA-box binding protein associated factor, RNA polymerase I subunit D)
- DDX52 (DExD-box helicase 52)
- ZNF24 (zinc finger protein 24)
- SSR3 (signal sequence receptor subunit 3)
- HBP1 (HMG-box transcription factor 1)
- ZBTB18 (zinc finger and BTB domain containing 18)
- NR2F2 (nuclear receptor subfamily 2 group F member 2)
- CYTH3 (cytohesin 3)
- DDX11 (DEAD/H-box helicase 11)
- SRGAP3 (SLIT-ROBO Rho GTPase activating protein 3)
- SNAP25 (synaptosome associated protein 25)
- SIRPA (signal regulatory protein alpha)
- RRAGC (Ras related GTP binding C)
- BAHD1 (bromo adjacent homology domain containing 1)
- TNKS (tankyrase)
- ZBTB38 (zinc finger and BTB domain containing 38)
- FXYD6 (FXYD domain containing ion transport regulator 6)
- MAPK1 (mitogen-activated protein kinase 1)
- PAK2 (p21 (RAC1) activated kinase 2)
- TSTD2 (thiosulfate sulfurtransferase like domain containing 2)
- USP1 (ubiquitin specific peptidase 1)
- KLF4 (KLF transcription factor 4)
- ERLIN2 (ER lipid raft associated 2)
- NDST1 (N-deacetylase and N-sulfotransferase 1)
- PLPP3 (phospholipid phosphatase 3)
- NRG3 (neuregulin 3)
- FCRLB (Fc receptor like B)
- ADAM17 (ADAM metallopeptidase domain 17)
- SIRT1 (sirtuin 1)
- RAP1B (RAP1B, member of RAS oncogene family)
- RHOA (ras homolog family member A)
- BSN (bassoon presynaptic cytomatrix protein)
- ATXN7L3 (ataxin 7 like 3)
- GPR12 (G protein-coupled receptor 12)
- HOXA9 (homeobox A9)
- DENND6A (DENN domain containing 6A)
- CXADR (CXADR cell adhesion molecule)
- SRSF10 (serine and arginine rich splicing factor 10)
- POMGNT1 (protein O-linked mannose N-acetylglucosaminyltransferase 1 (beta 1,2-))
- CAPRIN1 (cell cycle associated protein 1)
- TRIM39 (tripartite motif containing 39)
- HMGXB4 (HMG-box containing 4)
- PI4KB (phosphatidylinositol 4-kinase beta)
- GDPD5 (glycerophosphodiester phosphodiesterase domain containing 5)
- BAK1 (BCL2 antagonist/killer 1)
- CHL1 (cell adhesion molecule L1 like)
- NUCLEOLIN (nucleolin multifunctional protein)
- RP1-170O19.20
- CDC5L (cell division cycle 5 like)
- AFF4 (ALF transcription elongation factor 4)
- HLF (HLF transcription factor, PAR bZIP family member)
- LUZP1 (leucine zipper protein 1)
- YWHAZ (tyrosine 3-monooxygenase/tryptophan 5-monooxygenase activation protein zeta)
- NOMO3 (NODAL modulator 3)
- ACVR2B (activin A receptor type 2B)
- SMARCA2 (SWI/SNF related BAF chromatin remodeling complex subunit ATPase 2)
- ATG4B (autophagy related 4B cysteine peptidase)
- SCHIP1 (schwannomin interacting protein 1)
- ADAM10 (ADAM metallopeptidase domain 10)
- SLTM (SAFB like transcription modulator)
- UBE2Q1 (ubiquitin conjugating enzyme E2 Q1)
- ATXN7L3B (ataxin 7 like 3B)
- ZC3H4 (zinc finger CCCH-type containing 4)
- DTX4 (deltex E3 ubiquitin ligase 4)
- HDC (histidine decarboxylase)
- SMCR8 (SMCR8-C9orf72 complex subunit)
- FRRS1 (ferric chelate reductase 1)
- MPZL1 (myelin protein zero like 1)
- SKIL (SKI like proto-oncogene)
- LYG2 (lysozyme g2)
- KLF5 (KLF transcription factor 5)
- USP34 (ubiquitin specific peptidase 34)
- GRHL2 (grainyhead like transcription factor 2)
- YWHAG (tyrosine 3-monooxygenase/tryptophan 5-monooxygenase activation protein gamma)
- SPRED2 (sprouty related EVH1 domain containing 2)
- NNAT (neuronatin)
- KCNB1 (potassium voltage-gated channel subfamily B member 1)
- SLC30A3 (solute carrier family 30 member 3)
- HOXB5 (homeobox B5)
- NECTIN3 (nectin cell adhesion molecule 3)
- HGF (hepatocyte growth factor)
- NCAN (neurocan)
- EIF5A2 (eukaryotic translation initiation factor 5A2)
- HS6ST2 (heparan sulfate 6-O-sulfotransferase 2)
- SLC35B2 (solute carrier family 35 member B2)
- PCDH8 (protocadherin 8)
- TMEM178B (transmembrane protein 178B)
- NOVA1 (NOVA alternative splicing regulator 1)
- GPR158 (G protein-coupled receptor 158)
- HS3ST5 (heparan sulfate-glucosamine 3-sulfotransferase 5)
- RARB (retinoic acid receptor beta)
- DAZAP2 (DAZ associated protein 2)
- DYNLL2 (dynein light chain LC8-type 2)
- ITK (IL2 inducible T cell kinase)
- FOXG1 (forkhead box G1)
- B3GALNT1 (beta-1,3-N-acetylgalactosaminyltransferase 1 (Globoside blood group))
- CCNT2 (cyclin T2)
- DENND11 (DENN domain containing 11)
- BACE1 (beta-secretase 1)
- CNEP1R1 (CTD nuclear envelope phosphatase 1 regulatory subunit 1)
- SP4 (Sp4 transcription factor)
- ZNF777 (zinc finger protein 777)
- EPHA4 (EPH receptor A4)
- OLA1 (Obg like ATPase 1)
- NUP188 (nucleoporin 188)
- MEIS2 (Meis homeobox 2)
- HMGN3 (high mobility group nucleosomal binding domain 3)
- CELF1 (CUGBP Elav-like family member 1)
- PXYLP1 (2-phosphoxylose phosphatase 1)
- PAG1 (phosphoprotein membrane anchor with glycosphingolipid microdomains 1)
- MYLK4 (myosin light chain kinase family member 4)
- BTG1 (BTG anti-proliferation factor 1)
- SP3 (Sp3 transcription factor)
- FAM199X (family with sequence similarity 199, X-linked)
- WDFY1 (WD repeat and FYVE domain containing 1)
- GAB2 (GRB2 associated binding protein 2)
- TAB2 (TGF-beta activated kinase 1 (MAP3K7) binding protein 2)
- SLC35F1 (solute carrier family 35 member F1)
- MCTS1 (MCTS1 re-initiation and release factor)
- EGLN3 (egl-9 family hypoxia inducible factor 3)
- KHDRBS3 (KH RNA binding domain containing, signal transduction associated 3)
- AP2A2 (adaptor related protein complex 2 subunit alpha 2)
- AEN (apoptosis enhancing nuclease)
- DCUN1D1 (defective in cullin neddylation 1 domain containing 1)
- SLC6A9 (solute carrier family 6 member 9)
- KIAA0232 (KIAA0232)
- CACUL1 (CDK2 associated cullin domain 1)
- MAP1LC3A (microtubule associated protein 1 light chain 3 alpha)
- CISD1 (CDGSH iron sulfur domain 1)
- PLEKHG3 (pleckstrin homology and RhoGEF domain containing G3)
- E2F7 (E2F transcription factor 7)
- OTX2 (orthodenticle homeobox 2)
- RELCH (RAB11 binding and LisH domain, coiled-coil and HEAT repeat containing)
- ZFPM2 (zinc finger protein, FOG family member 2)

Score weaker than -0.2, or not scored (304):
USP49 MSH6 KIF2A SLC25A36 SUZ12 MECP2 TAFA1 ANKRD52 TYRO3 PACSIN1 JAG1 FHL5 MIER3 RAB30 CELF2 RIOX2 BDNF FBXO44 TRIM71 NOMO1 NRIP1 HIPK3 ARIH1 HNRNPUL2 CDC42EP3
PIK3CA RNF44 DELE1 PEAK1 EPOR KIF5A POFUT4 MOSMO FBXO21 ZNF644 PAFAH1B2 TRPM7 NR1I2 PPP1CB TTN XPR1 RPS6KA3 WNT9A SATB2 TOGARAM1 IL21R TENT4A CABLES2 FGF12 MSH3
RFX7 SIK2 ELAVL2 TGFA PURA PRCP RELT TRPS1 ABHD15 ONECUT2 GLG1 PTPN3 RC3H1 OGFRL1 TNFRSF8 PTCH1 PPIL1 RRAS2 DOCK9 RUSC1 TMEFF2 EN2 CAPZB WDFY2 RAB8B
ALX1 ZC3H7B NREP P2RY2 SCN1A TENM1 MED13 FAF2 UFC1 VKORC1L1 PROX1 NDC1 ELOA RAB21 NEXMIF NKAP SON PRKG1 TXLNG TET3 SREK1 SLC5A1 RAB2A GLUL CHIC2
UNKL NAA50 HIC1 KPNA1 METAP2 SOX12 AGO4 HNRNPA1 NSF RBMS1 TPRG1 TRIM33 SRGAP1 ZC3H6 ARL4C SMUG1 LATS2 PITPNM3 KAT7 MARCHF6 PKD2 FBXW7 AHDC1 PIP4K2B MAP2K6
NKAIN2 LDLRAD4 ALDH1A3 TBC1D25 GAN TSPAN3 FANCA PCGF5 ATP1B1 UBP1 AGO2 MMP16 RNF115 SLC7A1 DCUN1D3 INO80 CPEB1 MELK BRWD3 PCDH10 RASA2 SOS1 DACH1 GRM2 CMTR1
REL CREB1 MLLT3 MSI2 NXN BCL9 FOXP1 PYGO1 WEE1 KCMF1 ADCY9 NFAT5 LPP CTBP1 GPN2 UBR1 ATP2B2 IRGQ ZNF207 TET2 IFRD1 KRT2 SLAIN2 RPL11 ARMC5
RNF152 KIF1C G6PC2 PGBD5 UBQLN2 KMT5B NUP153 NFATC4 PHF12 DAND5 SAMD8 PCDH11Y PRSS42P VCPIP1 ARID1B RAB27B HIF1AN GSG1L RUNX1T1 GAD2 KHDRBS2 APLP2 TGIF2 PTEN SSR2
HR KANSL1 KPNA4 PIAS2 CENPC SLC5A3 MED12L CAND1 UCK2 CHIC1 WDR91 HNRNPA3 HPCAL4 MMRN2 GMFB ZNF226 APOLD1 DDX5 RFX1 SRPX2 PLXNC1 HS2ST1 IKZF3 ATP2A2 TLL2
BCL9L SAR1A VSX2 MAPRE3 LARP1 ANK2 PPM1A ADGRL2 MAGIX ZBTB20 SCN3A GAB1 VTI1A CDC7 TNIK ORC6 CDH18 UBN2 SYN1 DNM1 DGKE B3GALNT2 SMARCC1 BAG1 PDE3A
DAAM1 CHD7 PCDH7 ATF7IP OTULIN PAPSS2 PCDH17 LRRC4C TLE4 PTPN1 GPCPD1 RFT1 SMARCC2 ZMYM4 SOCS4 TTC39C CPE TAF2 CALU ARHGAP35 UBE2H CCAR2 PTCHD1 LSM11 USP9X
TIFAB USP31 NSL1 B3GNT1 MTSS1 SOX4 HDAC4 CELSR3 GABRB2 AHCYL2 AQP10 HMBOX1 ZFAND5 DDN HSPG2 TTYH3 ARID2 OTUD7B RTN3 RASSF6 KPNB1 ANGEL1 VAPA INO80D TMSB15B
SYNC IP6K1 ROBO2 DRP2

microRNA family: miR-140-3p.2 (seed ACCACAG)
Members: hsa-miR-140-3p.2 UACCACAGGGUAGAACCACGG
